GO term: cellular response to lectin
Species: Bos taurus
Database: Gene Ontology annotations
Description: Any process that results in a change in state or activity of a cell (in terms of movement, secretion, enzyme production, gene expression, etc.) as a result of a lectin stimulus. A lectin is a carbohydrate-binding protein, highly specific for binding sugar moieties.
Identifier: GO:1990858
Parent terms: is a response to lectin
Child terms with annotated genes: stimulatory C-type lectin receptor signaling pathway (9)
Aspect: biological process
Evidence codes: IEA electronic annotation

Genes annotated directly (2):
- PLCG2 (phospholipase C gamma 2): involved in, IEA
- SYK (spleen associated tyrosine kinase): involved in, IEA

Further genes annotated to more specific terms (7):
KLRC1, KLRD1, LOC100848575, LOC101905403, LOC513869, NKG2C, TYROBP
